microRNA set: NONHSAG038048
Species: Homo sapiens
Database: miEAA, NPInter mature

microRNAs (2):
- hsa-miR-543
- hsa-miR-655-3p
